Organism: Homo sapiens
Source: Enrichr library Virus-Host PPI P-HIPSTer 2020
Set type: human proteins that interact, or are predicted to interact, with a virus or viral protein
Resource: http://phipster.org/

Genes (17):
- AHCY (adenosylhomocysteinase)
- ATM (ATM serine/threonine kinase)
- BRCA1 (BRCA1 DNA repair associated)
- CTNNB1 (catenin beta 1)
- ESR1 (estrogen receptor 1)
- GRB2 (growth factor receptor bound protein 2)
- PCNA (proliferating cell nuclear antigen)
- SFN (stratifin)
- SRC (SRC proto-oncogene, non-receptor tyrosine kinase)
- STAT1 (signal transducer and activator of transcription 1)
- STAT3 (signal transducer and activator of transcription 3)
- YWHAB (tyrosine 3-monooxygenase/tryptophan 5-monooxygenase activation protein beta)
- YWHAE (tyrosine 3-monooxygenase/tryptophan 5-monooxygenase activation protein epsilon)
- YWHAG (tyrosine 3-monooxygenase/tryptophan 5-monooxygenase activation protein gamma)
- YWHAH (tyrosine 3-monooxygenase/tryptophan 5-monooxygenase activation protein eta)
- YWHAQ (tyrosine 3-monooxygenase/tryptophan 5-monooxygenase activation protein theta)
- YWHAZ (tyrosine 3-monooxygenase/tryptophan 5-monooxygenase activation protein zeta)

Set: Yaba-like disease virus 54R protein (gene: 54R)
